GO0043125 erbb 3 class receptor binding
Homo sapiens, miEAA, miRWalk GO mature

microRNAs (18):
- hsa-miR-326
- hsa-miR-221-3p
- hsa-miR-376a-3p
- hsa-miR-205-5p
- hsa-miR-21-5p
- hsa-miR-199b-5p
- hsa-miR-124-3p
- hsa-let-7a-5p
- hsa-miR-331-3p
- hsa-miR-155-5p
- hsa-miR-559
- hsa-miR-29a-3p
- hsa-miR-29c-3p
- hsa-miR-125a-5p
- hsa-miR-29b-3p
- hsa-miR-125b-5p
- hsa-miR-548d-3p
- hsa-miR-199a-5p
